Organism: Homo sapiens
Source: ChEA3 tissue library, adipose
Content: genes co-expressed with the factor in samples of this tissue

Co-expressed genes (300):
DCAF10, PRR14L, ZNF571, POC1B, CYB5R4, RNF152, KLRD1, POU5F2, PRRC2C, SLFN12L, TOGARAM2, ZNF829, LYST, SPECC1, TPR, DNTTIP2, CC2D2A, HSPBAP1, RBM28, ODF2L, TCAF2, HLA-DQA1, EIF2AK2, PARP14, ARHGEF12,
TET2, EFHC1, ASB3, RPS6KA5, ZNF562, CCDC144A, SOD2, ATXN7, CFAP69, AKAP9, RICTOR, CEP43, TEX9, ABI2, PCM1, CRYBB2P1, SMAD2, IKZF3, ZSCAN30, L3MBTL4, ZNF85, PIK3C3, SRSF4, REL, ZNF548,
POU2F1, PLEKHA5, CNTLN, ELK4, C12orf76, PHC3, CFLAR, ZNF121, XRN1, GLIPR1L2, YLPM1, XRCC2, BOD1L1, ZNF470, ZNF791, GPALPP1, NIN, SPEF2, MDM4, MX2, CCDC30, SSBP2, TFPI, ANKRD36B, FBXO48,
BAZ2B, C2orf92, RP11-124L9.2, IL12RB1, ABCC9, PHIP, FOXP1, MTRFR, CEP57L1, ALPK1, HELB, S100PBP, AP4S1, AC010886.2, CEP135, CCL28, TUT4, RSF1, KAT6A, HTN1, ZNF451, ZNF891, SCLT1, ZNF292, ASH1L,
WDFY2, NOPCHAP1, BRD10, NPAT, AGO3, KMT2E, INO80C, USP8, KYNU, KMT2A, PXYLP1, GOLGB1, CDKL5, ZBTB8A, RALGAPA1, CTCFL, ZNF655, CFAP251, PHF3, ACSM2A, PCDH9, NF1, BDP1, POTEC, SUPT20H,
ALG11, NFIB, SFT2D2, ZNF670-ZNF695, ZNF439, KIR3DX1, RP11-437B10.1, INTU, CLIP1, HTRA4, AKR1B15, GADL1, ANKRD20A19P, MYLK3, ZBTB25, PATJ, DNAJC10, ZNF431, INPP5B, HOOK3, TNRC6B, MMS22L, UBN2, MPV17L, CCDC171,
AC008072.1, C4BPB, ZNF347, GON4L, VPS13B, SHISA9, CHD9, TBC1D32, MBD5, ZNF207, GLB1L3, BRWD3, TPH2, UNC80, LPP, CCDC125, VPS13C, CCDC122, RIGI, CYP3A5, RDH16, EPPIN, ZNF519, GIT2, LDHAL6CP,
DTX3L, DDX60, NIPBL, ACSM2B, TRIP11, FBXO15, SHPRH, RP11-455G16.1, SPINK9, RPAP2, MAML2, TRIM33, CCDC186, ZNF320, UTRN, MAK, CIITA, RBBP6, RP11-484L7.2, ZNF273, GALR1, ELMO1, AAK1, NPAP1, TCF4,
TMOD3, CDS2, ZNF506, CAPS2, ZNF585B, ZNF471, PRDM7, LINC02898, SCAF8, KCNV1, ZNF141, ANKRD36BP2, ERVW-1, IBA57, BEST3, SMG1, PDE6A, TTC28, ATP10B, SDCCAG8, CDK12, FBXL2, SLFN5, ANKAR, LCLAT1,
PATE4, SLFN13, OLA1P3, RBM12B, FCRL5, ZNF587, ZBP1, ANKRD12, FGF13, ATRX, STARD9, HNRNPA1P54, QTRT2, ZC3H11D, TTC34, NEDD4, CYB5R5, AFG2A, ZNF667, OPRM1, SPATA6L, ZNF264, WDPCP, RP11-536C10.3, PRPF38A,
CCDC169, INPP4B, AL023806.1, BLTP1, PEAK1, FRK, NRDE2, ZNF674, NAPB, DDX18, NSD3, CHP2, ATP11A, SCAPER, KCNJ6, RSPH3, RABGAP1L, FAM228B, GCC2, SCAF11, SHC4, ATF7IP, NFX1, ADGRF1, ANKMY1,
EFCAB6, NFAT5, EP300, SLK, RUNX1T1, SPDYE16, NFIA, GUCY1A2, NSRP1, PPM1K, RP11-386I23.1, LRRC74B, CWF19L2, ANKLE2, NBPF9, SRGAP1, CEP295, CHD6, RP11-804M7.1, OTUD7B, ZNF814, ARHGAP15, NHSL2, ZNF280D, GSTO2

Transcription factor: SP100 (SP100 nuclear body protein)
